decreased left ventricle systolic pressure
Mus musculus, Mouse Genome Informatics, Mammalian Phenotype annotations of single-gene genotypes

decrease in the pressure in the left ventricle as the heart contracts and pumps blood into the arteries

Identifier: MP:0003822
Synonyms: reduced left ventricle systolic pressure
Parent terms: is a abnormal heart left ventricle pressure

Genes whose perturbation gives this phenotype (14):
- Atp2a2 (ATPase, Ca++ transporting, cardiac muscle, slow twitch 2): Atp2a2<tm1Ges>/Atp2a2<+> PMID:9891028
- Dnm1l (dynamin 1-like): Dnm1l<Py>/Dnm1l<+> PMID:20585624
- Dsg2 (desmoglein 2): Dsg2<em1Spin>/Dsg2<em1Spin> PMID:36268721
- Fgf2 (fibroblast growth factor 2): Fgf2<tm1Doe>/Fgf2<tm1Doe> PMID:17150229; Fgf2<tm2Doe>/Fgf2<tm2Doe> PMID:17150229
- Itgb3 (integrin beta 3): Itgb3<tm1Hyn>/Itgb3<tm1Hyn> PMID:17184791
- Maoa (monoamine oxidase A): Maoa<tm1Shih>/Maoa<tm1Shih> PMID:19910579
- Myh6 (myosin, heavy polypeptide 6, cardiac muscle, alpha): Myh6<tm1Rbns>/Myh6<+> PMID:8878443
- Ndufs6 (NADH:ubiquinone oxidoreductase core subunit S6): Ndufs6<Gt(AR0138)Wtsi>/Ndufs6<Gt(AR0138)Wtsi> PMID:22474353
- Pdlim5 (PDZ and LIM domain 5): Pdlim5<tm1.1Chen>/Pdlim5<tm1.1Chen> PMID:20538684
- Pkn1 (protein kinase N1): Pkn1<tm1Ajmc>/Pkn1<tm1Ajmc> PMID:29045568
- Srsf5 (serine and arginine-rich splicing factor 5): Srsf5<em1Nju>/Srsf5<em1Nju> PMID:34622152
- Timp3 (tissue inhibitor of metalloproteinase 3): Timp3<tm1Rkho>/Timp3<tm1Rkho> PMID:15262835
- Tnnt2 (troponin T2, cardiac): Tnnt2<tm2Mmto>/Tnnt2<tm2Mmto> PMID:17556660; Tnnt2<tm2Mmto>/Tnnt2<+> PMID:17556660
- Vegfa (vascular endothelial growth factor A): Vegfa<tm1Pec>/Vegfa<tm1Pec> PMID:10229225
